Organism: Homo sapiens
Source: Enrichr library DisGeNET
Set type: genes associated with a disease
Resource: https://www.disgenet.org

Genes (474):
A1BG, A2M, ABCB1, ABCG1, ABCG2, ABL1, ACO1, ACTB, ACVR1, ADAM12, ADAMTS1, ADAR, ADRB2, AFP, AGTR1, AHSG, AIRE, AKR7A2, ALB, AMPH, ANK1, AP5B1, APEX1, APEX2, APOA1,
APOBEC3B, APOC2, APOE, APP, APPL1, AQP4, ARHGAP24, ARHGEF5, ARPP19, ARSD, ARTN, ARX, ATN1, AVSD1, AZGP1, B3GAT1, BACE1, BACE2, BACH1, BAGE2, BCL2, BCL6, BDKRB1, BDNF, BLVRA,
BRWD1, BST2, BTG1, C9, CA2, CALCA, CALM1, CALM2, CALM3, CAMP, CASP3, CAT, CBR1, CBS, CCL2, CCND1, CCR2, CCR5, CD19, CD247, CD2AP, CD34, CD53, CD59, CD6,
CDA, CDKN1A, CDKN1B, CDKN1C, CENPB, CFAP410, CGA, CGB3, CGB5, CGB8, CHAF1B, CHAT, CHMP3, CHRNA3, CHRNA4, CHRNA7, CHRNB2, CIB1, CKAP4, CLU, CMPK1, COL18A1, COL25A1, COL6A1, COL6A2,
COL6A3, COMT, COPS4, CP, CPE, CPS1, CPT1B, CREB1, CRELD1, CRLF2, CSTB, CXCL8, CXCL9, CYP17A1, CYP19A1, CYP2B6, DBN1, DBP, DCK, DCR, DERL1, DICER1, DNMT3B, DNMT3L, DOP1B,
DPYSL2, DPYSL3, DPYSL4, DSCAM, DSCR4, DSG1, DYRK1A, E2F1, EDNRB, EEF1A1, EEF1A2, EFS, ELANE, ENO2, ENSA, EPAS1, ERBB2, ERCC2, ERCC3, ERF, ERG, ERVH48-1, ESCO1, ESR1, ESR2,
ETS2, ETV6, EZH2, F7, FABP3, FABP7, FAM215A, FAM3B, FANCB, FLNA, FLT1, FLT3, FMR1, FN1, FSCN1, FYN, GAPDH, GART, GATA1, GATA4, GATD3, GATD3B, GDI2, GET1, GFAP,
GH1, GHR, GLIS2, GMNN, GNLY, GORASP1, GPNMB, GPX3, GRIK1, GSN, GSTM2, GYPA, GYPB, GYPE, HAS2, HEY2, HINT1, HLA-A, HLA-B, HLCS, HMGN1, HMOX1, HNRNPA2B1, HPGDS, HPSE2,
HSD17B10, HSD17B6, HSP90B1, HSPA13, HSPA14, HSPD1, HTC2, IFIT3, IFNA1, IFNA13, IFNAR2, IFNG, IGFBP7, IGHV1-12, IGHV3-69-1, IKZF1, IL10, IL10RB, IL15, IL1A, IL1B, IL2RA, IL4, IL6, IL7,
IMMT, INHA, INSL4, IRF1, ISG20, ISL1, ITGA2B, ITGAL, ITGAM, ITGB2, ITSN1, JAK2, JAK3, KCNA3, KCNJ15, KCNJ6, KIT, KNG1, KRT8, LBR, LEP, LGALS13, LOC102723407, LOC102724560, LTA4H,
LTBR, MAD2L2, MAL, MAOA, MAP3K14, MAPK10, MAPT, MARK2, MATR3, MCIDAS, MCM3AP, MCRS1, MECP2, MED25, MIR1246, MIR125B2, MIR155, MIR486-1, MIR802, MPL, MPO, MRTFA, MT-ATP6, MTHFD1L, MTHFR,
MTOR, MTR, MTRNR2L12, MTRR, MX1, NACA, NAE1, NCAM1, NDUFS3, NEFH, NEFL, NFATC1, NFATC2, NFE2L1, NFIA, NFIB, NFIC, NFIX, NGF, NME1, NME2, NOD2, NOP53, NOS2, NPDC1,
NPM1, NRF1, NTF3, NUFIP2, NUP214, OCA2, OLFM1, OLIG2, OPN1SW, OXA1L, OXT, P2RY8, PABPC4, PAK1, PAPPA, PARP1, PARP4, PAX5, PAX8, PCNT, PCP4, PDE9A, PDGFB, PDXK, PFKL,
PGD, PGF, PHYHIP, PICALM, PIGP, PIK3CD, PKNOX1, PLA2G2D, PLAC4, PLEK, PLSCR4, PLTP, PML, POLB, POTEF, POU5F1, PPP2CA, PRDM16, PRDX1, PRDX2, PRDX3, PRDX6, PRKG1, PRL, PRM3,
PRMT2, PRNP, PRRX1, PRRX2, PSEN1, PSEN2, PSG10P, PSG2, PSG5, PSG8, PSMA5, PTCH1, PTGDS, PTGS2, PTPN11, RAB4A, RAB5A, RACK1, RASSF1, RBFOX3, RBM11, RBM15, RBM4, RBP4, RCAN1,
RCAN2, RELA, RELN, REST, RET, RFC1, RHD, RIMS2, RIPK4, RNF103-CHMP3, RPE65, RPLP0, RUNX1, RYR2, S100A1, S100B, SAMSN1, SERPINA1, SERPINC1, SET, SETD4, SH3BGR, SHBG, SHH, SIM1,
SIM2, SIRT1, SLC12A9, SLC19A1, SLC25A1, SLC35D4, SNAP25, SOAT1, SOD1, SOD2, SOX11, SQSTM1, SRY, STAT1, STAT3, STIP1, STMN1, STMN2, SUCLA2, SYNJ1, SYNM, SYP, SYT1, TAF8, TARDBP,
TCP1, TEAD4, TET2, TET3, TFAM, TFF1, TG, TGFB1, TIAM1, TMEM131, TNF, TNFRSF10C, TNFRSF1A, TNFSF10, TP53, TP63, TP73, TPO, TPTE, TRIB1, TRRAP, TSHR, TTC3, TTN, TTR,
TWIST1, TXN, TXNRD1, TYMS, TYRP1, U2AF1, UBA3, UBB, USP16, USP25, USP5, USP9X, UVRAG, VEGFA, VIP, VPREB1, WNK1, WT1, XPNPEP1, XRCC1, YWHAG, ZBTB21, ZFY, ZNF587B

Set: Down Syndrome
